microRNA set: Pain
Species: Homo sapiens
Database: miEAA, miRWalk Diseases mature

microRNAs (1):
hsa-miR-29c-3p
